GO term: positive regulation of intracellular protein transport
Species: Saccharomyces cerevisiae S288C
Database: Gene Ontology annotations
Description: Any process that activates or increases the frequency, rate or extent of the directed movement of proteins within cells.
Identifier: GO:0090316
Parent terms: is a positive regulation of intracellular transport; is a regulation of intracellular protein transport; is a positive regulation of protein transport
Regulates: positively regulates intracellular protein transport
Child terms with annotated genes: positive regulation of protein import into nucleus (3); positive regulation of protein export from nucleus (2)
Aspect: biological process
Evidence codes: IMP mutant phenotype

Genes annotated directly (1):
- TUB2 (beta-tubulin): involved in, IMP PMID:23001566

Further genes annotated to more specific terms (5):
- CLA4 (serine/threonine protein kinase CLA4)
- CSE1 (importin-alpha export receptor)
- FUS3 (mitogen-activated serine/threonine-protein kinase FUS3)
- POR1 (porin POR1)
- SKY1 (serine/threonine protein kinase SKY1)
